mitotic G2 DNA damage checkpoint signaling
Saccharomyces cerevisiae S288C, Gene Ontology annotations

A mitotic cell cycle checkpoint that detects and negatively regulates progression through the G2/M transition of the cell cycle in response to DNA damage.

Identifier: GO:0007095
Synonyms: G2/M transition DNA damage checkpoint; mitotic cell cycle G2/M transition DNA damage checkpoint; mitotic G2 DNA damage checkpoint; signal transduction involved in G2 DNA damage checkpoint; signal transduction involved in G2/M transition DNA damage checkpoint; signal transduction involved in mitotic G2 DNA damage checkpoint
Parent terms: is a mitotic DNA damage checkpoint signaling; is a mitotic G2/M transition checkpoint
Aspect: biological process
Evidence codes: IBA biological aspect of ancestor; IGI genetic interaction; IMP mutant phenotype

Genes annotated directly (5):
- DPB11 (protein kinase activating protein DPB11): involved in, IGI with DOT1 PMID:18541674; IBA
- DDC1 (Ddc1p): involved in, IMP PMID:9311982
- CHK1 (serine/threonine protein kinase CHK1): involved in, IBA
- MRE11 (MRX complex nuclease subunit): involved in, IBA
- MRC1 (chromatin-modulating protein MRC1): involved in, IBA
